Organism: Homo sapiens
Source: ChEA3 tissue library, osteoblast
Content: genes co-expressed with the factor in samples of this tissue

Co-expressed genes (300):
HMGB1P42, TRAT1, RP11-333A23.2, TMEM252, RP11-302M6.4, SNRPGP2, EIF4EP3, PSPC1P2, LRRC38, SPHKAP, FRMD3, MT1M, KRT8P18, NOP56P1, REN, PSG5, ABHD17AP9, AVP, CASP3P1, CBX1P4, CTD-2533G20.1, MIMS3P, HNRNPA1P2, HNRNPCL4, LCE2B,
NDUFB11P1, OR10G5P, PRR13P4, RP1-232L24.2, RP11-170N16.1, RP11-434D2.11, RP11-583F24.6, RP11-598O12.1, RP5-984P4.1, RPL12P48, RPL21P47, RPL30P10, RPL35AP15, RPS26P56, SAPCD2P2, TMEM161BP1, TRBV11-3, ZNF92P2, LINC00265-3P, C2orf69P2, CHCHD3P2, HSPD1P15, KB-1090H4.2, ADRA1D, KRT19P1,
SLC35F3, POTEJ, DYNLL1P6, RP11-262M14.2, RP11-451F20.1, RPL12P26, WTAPP1, GAL, RP11-159J3.1, KYNUP1, RP11-466J24.1, MT1B, DLL4, MTCO1P2, CYCSP39, MEMO1P3, RP11-18B16.1, PSG8, MMP1, MRPS36P1, HMGA1P1, SST, IVL, RPS26P43, SLC25A5P1,
RP11-424C20.2, SINHCAFP3, CRISP3, MTND1P35, OR1L3, LCE2A, CGA, AC009065.1, LGMNP1, ATP5PDP1, RP11-345J13.1, EIF4A1P4, RPS3AP39, RP11-134F2.7, GATA2, UCN2, GOT2P2, RPL5P8, RPSAP63, RP11-175E9.2, NOP56P3, HMGB1P47, RP1-203P18.1, CUL1P1, RPS16P8,
LA16C-3G11.7, HSPA9P1, AC002069.5, RP11-457D20.1, TRHDE, RP11-169K16.8, TSPY5P, NOG, VAT1L, ACTBP9, RP11-805F19.4, RPSAP53, HBZP1, PPP1R2C, SNRPEP2, CTSL3P, EEF1A1P1, PRSS1, DMRT2, TRNP1, CTD-2574D22.6, EIF2S2P4, MT1X, RP11-325O24.5, GPR4,
TAGLN3, RSPO4, RP11-64K7.1, PSMC1P2, SSTR1, RPS15P5, RP11-195C7.2, RP11-385M4.3, ID1, DOCK2, PROB1, AC019097.7, RPSAP23, AC037459.4, FAM167A, PSG6, RP11-831H9.11, HNRNPA1P26, RP11-46D6.4, TGFA, PHF5AP1, ATP5F1EP2, LTO1, PSG11, HSP90AA6P,
PSG10P, CTD-2410N18.5, ACTBP2, RP11-815N9.2, CNN2P4, RPL39P5, ACTG1P21, AC096579.13, AL021546.6, RP4-792G4.3, STK24P1, RPL23AP97, MMP3, CH17-12M21.1, RPSAP1, ANKRD19P, TMED10P2, NPM1P23, CNN2P1, TMA16P1, ACTG1P12, PTBP1P, CBLN2, GOT2P3, HBD,
YBX1P6, RP11-107F6.4, AC016739.2, NPM1P40, OR1A2, RCC2P5, CFAP95, RPL15P20, TBX2, ISL1, ALDOAP2, RP11-461G12.2, TERT, MT1H, PRSS3P5, NRBF2P1, AC007919.18, MALL, GAPDHP31, GLRXP3, RPL17P41, FAM110A, RP3-337H4.6, RP11-1033H12.3, PSG4,
SLX1B, RP11-77K12.1, TFPI2, PHB1P3, EEF1A1P36, RPL26P3, ACTBP11, RPSAP38, AC091654.7, ACTBP8, HSPA8P8, TOR4A, RPSAP27, LDHAP3, PKMP2, EIF4A1P13, ZNF536, TMEM185AP1, TFAP2A, CIMIP2A, RP11-158N24.1, CTA-351J1.1, NT5C3AP1, NEFHP1, RPSAP48,
RPS3AP50, PSG7, RP11-339A7.1, CCDC71L, PRKAR2B, LDHBP2, RPL4P2, AC018738.2, OR10K1, RP11-366L18.1, RP11-609L23.2, RPL21P42, MYD88, GAPDHP68, SACK1G, PCDH8, SUCLA2P1, KRTAP4-12, RP11-1029M24.1, RPSAP17, RPL18AP16, DNAJA1P2, RP11-64K12.1, RASA4DP, HOXC11,
RPSAP73, CLDN4, RP11-45H22.1, GAPDHP40, RP11-8J23.1, NPM1P22, RAD51L3-RFFL, CTD-2073O6.1, AC016716.1, RP11-471B18.1, BZW1P1, TLNRD1, SAMD11, GAPDHP67, AD000091.3, RP11-553N16.1, MSMP, RP11-81A1.3, CTC-232H10.1, IQCJ-SCHIP1, GALNT6, NACA3P, EEF1A1P19, RP11-79P5.10, IL17RA,
WNK4, LYPD3, LCMT2, SUPT16HP1, REXO1, PSD4, RAB4B-EGLN2, GAPDHP21, RPL3P2, RP11-397G5.2, RP11-244F12.1, RP11-1223D19.2, RP11-274E7.2, HNRNPKP2, GAPDHP58, RP11-615I16.1, NPM1P45, TNFSF12-TNFSF13, RPSAP2, DUX4L34, DAMA-236L13.20, ANXA2P1, RP11-57C19.2, RP13-383K5.4, UBE2SP1

Transcription factor: CPXCR1 (CPX chromosome region candidate 1)
